Organism: Homo sapiens
Source: ChEA3, Enrichr query co-occurrence library
Content: the 300 genes that most often appear with the factor in gene lists submitted for enrichment analysis

Co-occurring genes (299):
CACNA1A, ATP1A3, CDK5R2, LHFPL3, KCNC1, INA, CHD6, VGF, CPLX1, NRXN2, ANK1, GPRIN1, ADGRB1, INSM1, ONECUT2, SLC12A5, KCNQ2, DLGAP3, CPLX2, UNC5A, EGR1, PSD, SCRT2, KCNC3, ELAVL3,
NEFH, CELF3, CELF5, KCNB1, CHGA, CUX2, SNCB, CACNA1B, EEF1A2, BSN, SEZ6L, SNAP25, CAMK2B, BRSK2, JPH3, UNC13A, NEFM, ATP2B4, MAPT, NCOA3, NFIX, PCDH8, NEFL, CELSR3, STAC2,
ANAPC2, MAPK8IP2, GRIK3, SEZ6, SHANK1, NOL3, SLIT3, GAD1, LINGO1, KIF5A, PLPPR3, ACTL6B, NEUROD2, HCN2, NPTX1, NFIC, MYT1L, PKMYT1, SPTBN4, GABBR2, EGR3, BCL11A, LHX2, LPAR1, S100G,
CADPS, CELF4, FBXL16, NEUROD1, BCL11B, SRCIN1, SYT2, POU3F1, KIF5C, CRMP1, CACNA1G, ELAVL2, STMN2, SULT4A1, OLFM1, CADPS2, IQSEC3, SRRM4, HHAT, GDAP1L1, CDH22, NPTX2, FZD9, SLC32A1, NPPC,
BHLHE40, PTPRN, SLC8A2, VSTM2L, ASPNAT, AGAP2, FOS, STMN3, NOVA2, NR4A2, GAP43, TMEM151B, TBR1, CACNA1I, RBFOX3, PRMT8, CRTAC1, EBF3, TTC9B, NR5A1, SOX11, MAFB, FOSL2, LY6H, BHLHE22,
KIF1A, SLC6A2, NCAN, LRRN2, DCLK1, TINAGL1, PTP4A3, PTPRN2, CADM3, PCSK2, HRH3, DIRAS1, TRIM9, SLC17A7, ESRRG, CHGB, GNAO1, SYT7, POU3F3, SRRM3, HOOK1, RHBDL3, TUBB3, LHX1, NRN1,
CAMK2N2, SEMA6B, NMNAT2, PKN1, CELSR1, NELL2, CHRNA4, KCNA2, IGSF21, SPOCK1, GAD2, CHST1, PAX6, SLC6A17, POU3F2, PPP2R2C, AP3B2, HAPLN4, KCNH2, MDGA1, RPH3A, EGR4, CLASP1, SPOCK2, CDK5R1,
RBFOX1, CACNA1H, KCNA1, SEMA7A, ISLR2, TRPM2, RUNDC3A, SMIM29, ELFN2, HOOK2, ENO2, NRSN1, NRXN1, GRM4, SYT4, CAMK2N1, TRIM67, SST, ELFN1, DNER, NEUROG2, RAP1GAP, PXDN, KCNH3, CNTN2,
HCN4, PCSK1N, SLC6A1, ADCY1, MGAT5B, DISP2, GSE1, MEIS2, RIMKLA, CASZ1, NDRG4, PLXNC1, RTN1, KCNMA1, FGFR3, TMEM59L, ZBTB16, GNG4, POU4F1, SLC1A2, FGF9, DLX2, ELAVL4, TMEM145, RTN4RL1,
CBFA2T3, SYT5, CACNA1E, RIMS2, PSD2, ADAM11, MRTFA, CHRNB2, HRK, NTRK2, HS3ST2, NTN1, STXBP5L, DDN, KCNK3, DPYSL2, TLCD3B, SMPD3, GDF15, APLP1, JPH4, SCG2, SGCG, SYT1, DPYSL5,
CYP26B1, NR2E1, EFNA2, SOX9, PLEC, DNAJC6, ZFHX3, CALY, SVOP, DUSP8, PCDH1, GRIA2, NR2F1, TTBK1, ONECUT1, SNAP91, RAB3C, GRID1, PANX2, NFASC, L1CAM, ASCL1, STMN4, KLRG1, KIFC2,
DPP6, RIMBP2, EN2, RET, RASD2, PDE4A, DDIT4, EBF1, GRIN2A, NPAS4, GBX2, MELTF, RAB6B, EGR2, NR1D1, ADRA2A, WNT7B, JUN, ATCAY, CDKN1A, SHOX2, ADGRB2, PLXND1, LRRC4B

Transcription factor: SCRT1 (scratch family transcriptional repressor 1)
